Compounds and their targets, Probes & Drugs
Organism: Homo sapiens
Each line gives the genes, then the name.

FAAH (biochemical pActivity 7.2) -> SSR411298
FAAH (biochemical pActivity 7.22) -> PD178759
FAAH (biochemical pActivity 7.23); PLA2G4A (biochemical pActivity 7.96); PLA2G4B (biochemical pActivity 7.81) -> AR-C70484XX
FAAH (biochemical pActivity 7.24) -> PD187390
FAAH (biochemical pActivity 7.26); DAGLA (cellular pActivity 5.82) -> PD180008
FAAH (biochemical pActivity 7.27) -> PD179023
FAAH (biochemical pActivity 7.27) -> PD184762
FAAH (biochemical pActivity 7.28) -> PD181011
FAAH (biochemical pActivity 7.28) -> PD187541
FAAH (biochemical pActivity 7.3) -> PD179074
FAAH (biochemical pActivity 7.31) -> PD179027
FAAH (biochemical pActivity 7.32); NCEH1 (biochemical pActivity 4.71) -> PD179070
FAAH (biochemical pActivity 7.35); MGLL (biochemical pActivity 6.8; cellular pActivity 7.38) -> PD241754
FAAH (biochemical pActivity 7.41; cellular pActivity 8.0) -> PD179026
FAAH (biochemical pActivity 7.47) -> PD184781
FAAH (biochemical pActivity 7.48) -> PD180891
FAAH (biochemical pActivity 7.48; cellular pActivity 6.46) -> PF-622
FAAH (biochemical pActivity 7.52) -> PD179029
FAAH (biochemical pActivity 7.52; cellular pActivity 7.5) -> PD180013
FAAH (biochemical pActivity 7.64); DAGLA (cellular pActivity 6.89) -> LY-2318912
FAAH (biochemical pActivity 7.68) -> PD183168
FAAH (biochemical pActivity 7.7) -> PD179032
FAAH (biochemical pActivity 7.75; cellular pActivity 7.71) -> Benzothiazole analog 3
FAAH (biochemical pActivity 7.78); KCNH2 (biochemical pActivity 5.9) -> MK-4409
FAAH (biochemical pActivity 7.8); MGLL (biochemical pActivity 6.1) -> PD242802
FAAH (biochemical pActivity 7.85) -> JP83
FAAH (biochemical pActivity 7.89) -> PD183000
FAAH (biochemical pActivity 7.89); DAGLA (cellular pActivity 7.58) -> Oleoyl oxazolopyridine
FAAH (biochemical pActivity 7.92); MGLL (biochemical pActivity 8.66); CNR1 (biochemical pActivity 8.4) -> PD182140
FAAH (biochemical pActivity 8.0) -> JP104
FAAH (biochemical pActivity 8.03) -> PD182319
FAAH (biochemical pActivity 8.03); MGLL (covalent; biochemical pActivity 8.72) -> PD137783
FAAH (biochemical pActivity 8.04); PPT1 (inhibitor; covalent) -> HEXADECANESULFONYL FLUORIDE
FAAH (biochemical pActivity 8.19); DAGLA (cellular pActivity 5.63) -> PD178997
FAAH (biochemical pActivity 8.27) -> PD183369
FAAH (biochemical pActivity 8.4); DAGLA (cellular pActivity 5.62) -> PD178963
FAAH (biochemical pActivity 8.47); DAGLA (cellular pActivity 6.2) -> PD186593
FAAH (biochemical pActivity 8.5); NCEH1 (biochemical pActivity 4.52); DAGLA (cellular pActivity 6.24) -> PD180009
FAAH (biochemical pActivity 8.52) -> PD178953
FAAH (biochemical pActivity 8.66) -> PD179025
